PLK1 (polo like kinase 1)
Homo sapiens, KEA3, prePPI library

Content: binding partners predicted by PrePPI

Interacting proteins (1579):
RECQL4, MMS19, EIF5AL1, DDX11, GCLC, EZR, BMPR2, RNASEL, SPAG9, PLA2G6, ABHD5, NDFIP2, PSME2, SRSF1, USP36, RBM38, YEATS4, CSE1L, PSMA3, NFKB1, PSMD3, CDK13, SMC2, POLQ, CDC25C,
NTRK1, SMAD4, EIF4B, RNPS1, MAP3K9, HSPA4, CCNG1, AXIN1, ATXN7, CEP135, KRAS, RNF2, TP53RK, TNIK, TICRR, LIG1, ARHGEF28, UBE2I, PEAK1, MIS18BP1, RCHY1, ANKDD1B, E2F1, SPOUT1, HASPIN,
CDC25B, UBC, NEK6, USP7, PRPF19, MAP3K15, NUAK2, THOC3, PSMD11, FBXW7, STK17B, ZDHHC13, CAMTA2, TBC1D31, IKBKE, PTHLH, FANCI, MARK1, HAUS8, TP63, PARD6B, CSNK2A2, CENPE, CLIP4, SKP2,
CAMK2B, FKBP1A, MAP4K2, NPM1, COQ8A, MAST2, PARP1, PSMB10, RAD17, ATR, NAE1, TBL1XR1, CREBBP, PRKCI, SIK1, RDM1, UBE2V1, EVI5, GNB1L, PINX1, MAK, PRKD2, ARFGAP1, PSME1, ANKRD13B,
FEM1B, UBXN1, CIAO1, YWHAG, NFKBIB, TAOK2, LIMK2, POLH, RBPMS, PPP2R1A, CDKN2A, ASF1B, UBE2T, MAPK6, UBE2S, BICD2, HROB, DNMT1, RPA3, SIRT7, CFL1, ACTL6B, CDK18, ANKS4B, HIPK1,
UBD, PSMG2, PRKCH, STK35, NABP1, PTPN14, E2F2, EGFR, DCLK1, IFT52, SLF1, CTNNB1, APTX, IGF1, INS, ANAPC7, SYK, SCRIB, NEIL3, CCNA2, TMF1, EPHA2, CIDEB, WNK3, ARHGAP11A,
RFXANK, TUBB4B, MAPK14, SUMO3, AATF, DNAJA3, KRABD3, HSPD1, HUS1, SOCS3, GNAQ, REST, CBX1, DCAF7, FANCB, DMWD, SIN3A, NEK10, CSNK1A1L, RNASEH2A, MORF4L2, COPB1, PLK3, TOPBP1, PSMC5,
KPNA6, RPS6KA2, FGR, SPC25, NCAPD2, DMPK, SRC, WDR1, CDKL2, NEK11, TMPO, UHMK1, ANKS3, DTL, USP10, AAAS, TOP2A, TNKS2, NHEJ1, TAF5, VAV3, PTK7, CIRBP, GNB3, IKBKB,
CAMK1, ITSN1, GNAI2, RAD9A, PRKCZ, CSNK2B, MAPK7, PSMD7, SMG5, PRKACA, CDC16, RHOT2, TRIB2, CDK16, POLE2, RPS6KC1, NUP62, PDCD6IP, POLD3, TNNI3, TRIAP1, ZWILCH, SSRP1, ANAPC5, ILK,
CAMKK1, DYRK1A, RIPK2, EPHB2, TAF9, CYLD, PPP1R13B, MAST3, MAP2K6, BCL3, POLE, MLH1, TESK2, KIF23, ANKRD22, FADD, WDR5, WDR76, LPL, CAMKK2, CSN2, PSMD10, NUDC, RECQL, RAP1B,
CASP2, PPARA, GAS2L3, PPP2R2D, ANKRD34B, CDK3, PIK3R4, XRCC1, KIF2A, LMTK1, SACS, HDGF, TRIM28, CBLB, PSMB2, RPS3, YES1, TBCK, TNKS, AGAP7P, PNCK, MAP4K5, POLDIP3, FAAP24, MELK,
WDCP, ABL2, E2F8, ANKRD37, BABAM1, ARAF, CENPH, DNHD1, TNFAIP1, PSMA4, PRKCE, FGFR1, MRE11, ACBD6, PWP2, PIWIL1, TOP3A, ANLN, GJA1, BCORL1, CAMKV, ABRAXAS1, RFWD3, CDK12, STRADA,
NSD2, IRAK3, XAB2, ASF1A, SBK1, RPL27A, PSMB11, DSC1, AGAP5, ATG4B, CAND1, CCNG2, KIF15, AAK1, PAK2, TUBG1, RPS6KA3, SMC4, PCNA, CDC34, CAD, STYK1, FOXN3, BICD1, FANCD2,
EXOSC4, GPANK1, EZH2, GLB1, PRKAR1A, LATS1, TUBB2A, ESPN, ANKRD61, HIRA, UBR5, CCNA1, NCAPD3, PSMB6, CDK11B, VCP, DMC1, EML2, BAZ1A, TRIP13, PRKD3, TERF2, PPP1R27, SPTAN1, GTF2A2,
CAMK2A, CHAF1A, SMARCA4, LSM14A, VPS28, AEN, TRAF6, ANAPC2, TAF1L, MECP2, ROCK1, PRKAA2, WDR43, GNB4, TAF5L, STMN1, SNRNP40, PTPA, TBC1D22A, SMAD7, SOCS7, NUMA1, OSTF1, RCC2, BRSK1,
CDC45, STAG2, C6orf136, USP33, TNPO2, NEK1, ROCK2, SRPK1, MAP3K7, MARK2, MAPKAPK2, EPHA7, WEE1, RBX1, STK32B, ANKRD34C, DNAAF5, C2CD3, ASB12, UBQLN1, YWHAB, ANKRD6, TUBA1A, TAOK3, EPHB1,
CDK7, SUPT16H, CSNK1G2, LMNB1, SUGT1, TSSK1B, ANKRD65, NOLC1, TRIB1, INF2, EPHA1, DCAF1, HIPK4, HSP90AA1, CILK1, DYNLT3, ATAD5, MAP2K2, PRKCA, CCNO, UBE2K, CCNH, PHKG1, CBX3, RPP25L,
SEC61B, DRICH1, ASAP1, TRIM9, MAPK15, SOWAHD, TBK1, KARS1, MRPL28, RFC3, BRCA1, GRK1, SCYL2, SEPTIN10, YWHAQ, TLK1, RPS6KB2, AGAP2, LRRK1, MIF, PPP2CB, FAF1, MAP3K13, NDFIP1, PLK2,
RPS27L, PIM2, LRP5L, ANP32E, TFAP4, ASB10, TRIB3, CDC42BPB, PFAS, ANKRD13A, ANKLE1, NEK2, LTBR, MCM2, CLN6, ALK, EPS15L1, ERN2, CBX8, COPS5, UBE2E1, ERLIN1, MAD1L1, ASB8, STK36,
DCAF13, TYMS, MAP3K2, CDK5R2, AURKA, BTG3, APC, SUMO2, BRSK2, KNTC1, MTBP, DCLK3, MAPK9, ULK1, HMGB1, CORO1C, PPID, TGFBR1, TOP1, TPX2, PACSIN3, GABPB2, IGF1R, KHDRBS1, PIM1,
PRC1, PSMA1, BMI1, ZMYND8, CDC7, PSMA6, VPS4A, HMMR, VAMP4, MCM7, TP53I3, FLNA, XRCC4, H2AX, FOXO4, TUBB, ELAVL1, ACVR2B, ING4, SIRT1, GPSM2, MBD4, TNFSF11, SRPX, GIT2,
KSR1, CCDC88A, ZNF71, DCLK2, CCNT2, NEDD4, UIMC1, YWHAZ, ANKRD24, MAP3K12, TICAM1, TRAK2, NSMCE2, MAGOH, ANKRD31, EXO1, STK25, PRKACG, PPP2R2A, RNF5, SOWAHC, CCND3, DDX39B, TEX14, ERN1,
WDR48, CUL4B, CAMK2G, PBK, UFD1, ULK3, JUN, TNF, VRK3, MYCBP2, PTK6, SGO2, RPA2, MYLK2, RNF180, WEE2, AGAP11, ANKS6, PSMB9, STAT5B, COBL, RBBP8, RFC2, CCNB3, ACAP3,
RPS6KL1, DCAF10, ERCC4, MUS81, SRPK2, UBE2L3, WDR4, UACA, CHMP1A, BMAL1, BAZ1B, MAP3K5, RPA4, TPR, BOP1, MADD, MLXIPL, ARHGEF39, RCOR1, ANKS1B, NTRK3, MDM2, PKN3, TUBB3, SP100,
WNK2, EIF4E, MAP3K6, KNL1, SPDL1, DVL3, FANCA, CDC14B, CDK15, USP22, ANKEF1, AURKB, PPP6C, ANKAR, TONSL, MAP3K11, SMC1A, CLIP1, RAD54B, TUBB2B, ORC6, ACVR1B, PSMD12, NOTCH1, PPP2R5C,
MYLK3, ANKLE2, PCBP2, MRPL55, CDKN2C, PPIL2, CLU, ANKMY2, STK33, TP53BP2, SNW1, HSPA8, GPC3, CLSPN, NLK, HMCES, TACC3, CDT1, PRKCQ, PELI1, PKMYT1, MRPS35, RABAC1, FABP3, ACOT7,
TANK, RNF168, CLK2, EMSY, ANKZF1, CHFR, PHKG2, VAV1, ERCC2, GMNN, NEDD8, RB1CC1, HCLS1, NUAK1, PSMB3, PSRC1, PMS2, RPS6KA6, PRKAB1, PPP6R2, CDC42, PTPN11, ANKRD9, PRKAR2B, RPTOR,
PSME3, LCA5, GORASP1, RAD51, ANKRD13C, RAD51AP1, FYN, UHRF1, UBL4A, PSMC2, EIF2AK1, MAPK1, PPP1R16A, ATM, STK11, SMC6, RNF25, HDAC1, LATS2, CAMK2D, GUCY2F, CNTROB, TSSK2, PRKY, CDKL4,
PSMB4, DYRK1B, CDC42BPG, EIF5A, CNTRL, DHX9, UQCC2, MATK, XRCC5, CDK1, APOA5, TERF1, GRWD1, CKS2, CDC20B, RNF126, RAI14, RAD21, ROR2, STK32A, HSPBP1, NABP2, MAPRE1, NR1H2, CKAP5,
USP4, PIF1, RPS6KA4, PAK6, IRS1, ROR1, DDB1, DAXX, SIMC1, ANAPC10, MAPK8, PPP1CA, UBE2N, SMC3, UBA2, SRMS, RIPK4, ASAP2, PTTG1, IFTAP, IFNG, KIF11, GUCY2C, DNMT3B, TRANK1,
DYRK2, CDKN2D, SGO1, ZWINT, CCNYL1, WWP2, IKBKG, RASSF1, NEK4, RRM2, RAD9B, CLK4, ANKRD54, EIF3B, ATG5, CEP76, SNCB, SPC24, CENPU, RSKR, HINFP, MKNK1, BAG6, CCNK, MOB3A,
NPLOC4, CDK10, CIDEA, KAT2A, RAN, PDPK1, POTEF, GRK2, GABPB1, SLK, CDKN2B, DHX37, ESPNL, PSMD8, FES, CEP55, KAT8, NRBP1, PAK5, STK16, RHOA, PRKAR1B, MYLIP, PHC2, RFC5,
MAP2K7, APOA4, NCAPH, PRKX, CDK5, CDC14A, OGA, RIF1, STK24, PA2G4, MOB3B, SKP1, MAD2L1BP, EED, SUMO1, RXRA, RIOK2, AMFR, VRK2, TAF1, CALML5, COPA, SART1, FGFR4, RAB23,
LRRK2, CSK, CPAP, ANKRD42, CRK, CABLES1, AGAP1, ASB4, PRKAA1, XRCC6, AIFM1, CCNY, BMX, MYC, GRK6, ESPL1, HSP90AB1, ANKRD33B, SIK3, TIPIN, NOTCH2, CDK20, MINK1, FEM1A, RAP1GAP,
WDR12, AKT2, PSMA5, TFDP1, MKNK2, NCAPG2, PSMB7, CASKIN2, UBE2D3, PSMB5, BTRC, GTF2H4, POLA1, UPF1, PTPN3, NUP43, CRKL, CTCF, CSNK2A1, CSNK1G1, NUF2, SMAD3, HNRNPM, MARK4, DLG1,
PPP1CC, OIP5, ASPM, ARRB2, HDAC6, BRCA2, PSMC4, HDAC2, CLPB, GTF3C3, CEP128, TIPRL, CDK9, KLHL20, KPNA1, KIFC1, ERBB3, GRK3, FBXO31, NINL, MIB1, KLHL22, CSN1S1, SIK2, POC1A,
NDUFA10, ASB13, GRK5, KLHL9, CRELD2, CCNB1, USP14, RBBP4, PMF1, USP20, RCC1, EPHB3, SHANK1, MAPK3, CTR9, STUB1, FEN1, MAD2L1, SKA3, CHUK, DNAJC1, PRKCG, ANKRD34A, KAT5, RPS6KA1,
EDC3, POTEE, SLBP, BMPR1B, PRKG2, BMPR1A, RAD1, CDC37, ADCK1, CCNB2, LIMK1, CDK11A, SKA2, EPHA5, SLX1A, TNK1, LMTK3, MAP2K3, KAT7, STK3, KLHDC3, CHEK1, PRKDC, PARD6G, TANC2,
PRP4K, GCLM, MST1R, INSRR, SACK1D, STK38, PRKG1, ASB7, ILF2, TP53BP1, MOS, ATG7, ILF3, RAD23B, CBX5, NUP37, DBF4, MDC1, UCHL5, ROS1, ANAPC1, PAFAH1B1, ASB6, MAP4K3, APP,
CDK4, BORA, DCTN1, ERCC6L, OSBPL1A, MORF4L1, UBE2C, ANKRD52, NCK2, TRAF2, CDK14, TUBA4A, CDKN1A, SEPTIN7, PUF60, NEK3, GRK4, NIN, SEPHS1, EP300, GRB2, BCOR, KATNB1, MAPK4, SQSTM1,
SCAP, CAB39L, NUP85, PAK3, CDK6, RPS4X, HIPK3, FOXM1, AGAP3, MAP3K8, RRAS, PKN2, EML4, PES1, POMK, PLRG1, STK40, INTS13, HMGB2, CDC6, CAMK4, PSKH1, NRDC, STAT1, FRK,
PRKAG1, LYN, RACGAP1, LIN28A, TDP1, ABL1, PTK2, DNA2, PARP2, ASB9, ACAP1, MLKL, CUL2, GIT1, PKN1, SPAG5, DDIAS, LEO1, HAUS6, FANCG, PRKCD, AURKC, MAST1, KSR2, RRAS2,
CDC23, EHMT1, MND1, ZAP70, CENPA, ERBB2, MAPKAPK3, PKM, INTS11, CCNF, INCENP, RAP2C, CENPS, ASB3, BABAM2, RPA1, GINS3, SPEG, PSMA2, ANKRD16, PSMD14, GSK3B, MAP3K4, SHC1, CDC42BPA,
CDC5L, TIMELESS, STK26, FBXL5, MAP3K21, ADRA1B, DCTPP1, CENPQ, WDR62, ACSL5, PAN2, MAP2K5, ANK1, PPP5C, ACTR2, CIT, DAPK2, KIT, KIF18A, ANKRD18A, SASS6, TBL3, SCYL1, PEBP1, PLK1,
TUT7, MEN1, PPP1CB, ARNT, CBL, MKI67, JAK2, RIPK1, UBE2V2, ULK2, BTN1A1, TRAF7, PRMT5, DYNLT1, NRBP2, CDC20, AXL, ATRIP, LTBP4, EEF1E1, CEP104, SMARCB1, PSMC3IP, DDR2, PSMC1,
RUVBL2, CCNT1, MAPK13, EXOC6B, HECTD1, INTS3, PPP1R2, MAP3K20, RB1, RYK, USP5, NF2, PINK1, CSNK2A3, AKT3, USP39, STAT5A, GTSE1, NPR1, TOPORS, MYO16, PTK2B, CACNG3, RPS6KB1, RPS8,
YWHAH, ATP7A, RAD54L, EHMT2, SUV39H1, MAP2K1, PITPNM1, LSM14B, VMA22, NONO, POLD1, RET, OFD1, STK38L, MCTS1, IBTK, CABLES2, USP37, NEK7, PSMB8, KALRN, ZDHHC17, SSX2IP, BUB1, FABP1,
BECN1, CUL1, ASB16, FOXRED2, FOXO3, CDKN3, PBRM1, RNF26, KLHL21, TAF6, IRS2, SGSM3, GET4, DVL2, NCAPG, ODF2, IRAK1, LTK, COQ8B, NEK5, LSM12, HSPA5, KRIT1, RAP1A, RBBP7,
NOTCH3, NFKBID, MOK, KMT5A, DCPS, PSMF1, SOCS1, CEP162, ANKRD50, WDR18, KANK1, TSSK3, CSNK1E, CTBP1, HGS, CDK5R1, FBXW11, PPM1G, SMU1, CALR, PSMD4, RIPK3, CDCA2, TTBK2, NIM1K,
CDKL5, LMTK2, MAP4K1, ERCC3, FBXO4, NFKBIL1, PPP2R2B, NTRK2, NEDD4L, DSCC1, ANKFY1, ULK4, DSN1, HSP90B1, ACVR1C, DGKZ, TRPA1, PIM3, MAD2L2, NBN, ESCO2, CEP43, CEP72, PASK, PPP1R12C,
BUB1B, PCM1, BARD1, EIF4EBP1, NFKBIA, N4BP1, NUSAP1, BTK, GAPDHS, PSMD6, HELLS, CDKL3, LLGL2, RGPD4, MYLK, ZW10, HIF1A, WDHD1, RIOK3, EIF2B5, SCYL3, CCNE1, ECT2, EIF2AK4, BLM,
CSNK1A1, AMHR2, PSMC6, GTPBP4, MAP3K14, DAPK3, JAK3, ZER1, NEDD9, PDGFRB, RAD23A, XRCC3, BAG5, KIF20B, TRRAP, BRIP1, KIF2C, NCLN, PSMD5, DBNL, HCFC1, AURKAIP1, EGLN2, CAMK1D, CLIP3,
MAPK11, ANKRD28, PSMA7, STRADB, EPHB4, NUMBL, MAPRE3, PSMD13, ANKRD63, SUZ12, RAD50, SRP9, TLK2, CASP3, KATNA1, STAG1, MCRS1, CENPF, FOXP3, DNM2, PDIK1L, GNB2, AKT1, RELA, CDK17,
MAP3K10, IL1B, BIRC6, USP46, TARS1, PIAS4, HDAC3, CDC25A, SLX4, FEM1C, AADAC, SBK2, ANKRD39, PHIP, YWHAE, MSH2, CCND1, KIF22, AGAP6, PKIA, KANK2, IPO4, TCF3, BRAF, SMURF1,
STK39, GSK3A, POU5F1, KPNA5, NEDD1, CHEK2, SEH1L, RNF139, PLK5, GUCY2D, PPP1R16B, CD2AP, SH3D19, SUV39H2, FGFR2, CSNK1D, STK4, GNB1, TRIOBP, SLX4IP, SFN, AHSA1, FKBP4, TBX3, PPP2R2C,
HSF1, PRKD1, FBXO6, HNRNPA2B1, PAK4, SAE1, PRKAR2A, KPNB1, TP73, ASZ1, SNCA, PSMD2, CUL4A, MIB2, STAT3, TNPO1, CDK8, FBXO45, CDK2, HRAS, ANAPC11, PSMB1, ABTB2, NEK9, ASB15,
HIPK2, ANKRD44, HAUS1, ASB11, SHH, CHD1L, ANKRD20A1, INSR, CD74, CLTC, MASTL, DLGAP5, EFCAB7, PRKCB, MAST4, AXIN2, NEK8, DSG1, PHLDA3, CKS1B, MARK3, PYGO2, TSC1, BRCC3, ACVR2A,
USP1, MTPN, KLKB1, FSBP, RUVBL1, CETN2, MCM3, MAP3K19, CDKL1, NDUFA9, TP53, FANK1, ANKRD49, MAGED1, WDR33, PDGFRA, SKA1, MAPK12, CSNK1G3, TSC2, NDC80, DYRK3, TANC1, ASAP3, PSKH2,
BIRC5, FZR1, PPP2CA, ANKK1, MAP4K4, OSBPL6, CUL3, CEP97, MAP3K1, ANKRD26, UBE2R2, CENPO, RAD51D, CCND2, PITPNA, RAC1, ITCH, MPP2, ORC3, PSMD9, TPT1, DCAF11, FBXO5, LYPLA1, PDPK2P,
RINT1, AGAP4, TTBK1, CDCA8, G2E3, CIC, SENP1, RASA1, RPL24, SFPQ, MOB1A, FBF1, ACAP2, MCM4, DIXDC1, DYRK4, CLK1, EIF4A3, USP44, PARD6A, BCL10, RAD18, RPS6, RASGRF1, EIF6,
RHNO1, ADRA2A, GAK, STK17A, PSMD1, CDCA3, CHAF1B, PIN1, STKLD1, ANAPC4, PPIH, MIS18A, DAPK1, RNF4, BCAR1, GIPC1, CLK3, CDC27, GRK7, MIER2, PLK4, TBL1X, PAK1, SUMO4, RBL1,
STK32C, DDX17, G3BP1, POTED, HERC2, RAF1, BUB3, PSMC3, DCLRE1B, TTK, MOB1B, PPP1R12B, RIOK1, SRRT, SET, OXSR1, PAICS, DNAJB9, DNAJB2, RFC1, CAMK1G, GLS, TSSK4, IQGAP3, FAM53C,
LMO4, CDCA5, RECQL5, NUDT1, RFC4, KPNA2, XRCC2, TNK2, NOTCH4, CCNE2, AGFG2, RBM14, MTOR, PML, FGFR3, EME1, NPM2, VRK1, MAPKAPK5, ARFGAP2, MAP3K3, MSH6, PXK, PRKACB, SGK3,
STK31, MYT1, SMC1B, TSSK6
